teleangiectasia of the skin
Homo sapiens, Harmonizome dataset HPO Gene-Disease Associations

Presence of small, permanently dilated blood vessels near the surface of the skin, visible as small focal red lesions. (Human Phenotype Ontology, HP_0100585)

Link: http://compbio.charite.de/hpoweb/showterm?id=HP:0100585
Set type: phenotype
Association: gene-phenotype associations by mapping disease genes to disease phenotypes
Measurement: association by data aggregation

Genes (51):
- COL3A1 (collagen type III alpha 1 chain)
- GDF2 (growth differentiation factor 2)
- PORCN (porcupine O-acyltransferase)
- NAGA (alpha-N-acetylgalactosaminidase)
- USB1 (U6 snRNA biogenesis phosphodiesterase 1)
- ENG (endoglin)
- POLH (DNA polymerase eta)
- IRF5 (interferon regulatory factor 5)
- SLC37A4 (solute carrier family 37 member 4)
- RASA1 (RAS p21 protein activator 1)
- PTEN (phosphatase and tensin homolog)
- PIK3CA (phosphatidylinositol-4,5-bisphosphate 3-kinase catalytic subunit alpha)
- SMAD4 (SMAD family member 4)
- TMC8 (transmembrane channel like 8)
- ANTXR2 (ANTXR cell adhesion molecule 2)
- CCN2 (cellular communication network factor 2)
- WNT10A (Wnt family member 10A)
- GABRD (gamma-aminobutyric acid type A receptor subunit delta)
- NOP10 (NOP10 ribonucleoprotein)
- HLA-DRB1 (major histocompatibility complex, class II, DR beta 1)
- SKI (SKI proto-oncogene)
- RAB40AL (RAB40A like)
- GLA (galactosidase alpha)
- NHP2 (NHP2 ribonucleoprotein)
- CTC1 (CST telomere replication complex component 1)
- VHL (von Hippel-Lindau tumor suppressor)
- BLM (BLM RecQ like helicase)
- CYLD (CYLD lysine 63 deubiquitinase)
- WRAP53 (WD repeat containing antisense to TP53)
- WRN (WRN RecQ like helicase)
- FERMT1 (FERM domain containing kindlin 1)
- TERT (telomerase reverse transcriptase)
- PRDM16 (PR/SET domain 16)
- TMC6 (transmembrane channel like 6)
- LIG4 (DNA ligase 4)
- LBR (lamin B receptor)
- TERC (telomerase RNA component)
- IKBKG (inhibitor of nuclear factor kappa B kinase regulatory subunit gamma)
- DKC1 (dyskerin pseudouridine synthase 1)
- ACVRL1 (activin A receptor like type 1)
- ABCC6 (ATP binding cassette subfamily C member 6)
- POLE (DNA polymerase epsilon, catalytic subunit)
- CCR6 (C-C motif chemokine receptor 6)
- SOX18 (SRY-box transcription factor 18)
- SLC2A10 (solute carrier family 2 member 10)
- RTEL1 (regulator of telomere elongation helicase 1)
- TINF2 (TERF1 interacting nuclear factor 2)
- KIAA0319L (KIAA0319 like)
- ATM (ATM serine/threonine kinase)
- KCNAB2 (potassium voltage-gated channel subfamily A regulatory beta subunit 2)
- CAV1 (caveolin 1)
